Organism: Homo sapiens
Source: DIANA-TarBase v9

Targets supported by CLASH (2):
PDLIM1, MCIDAS

Targets supported by Chimeric fragments (1):
RPS3A

Targets supported by HITS-CLIP (194):
ABLIM2, ACIN1, ACTR2, ADAM19, ADD1, AMER2, ANKRD13A, ANXA6, ARAP2, ARF4, ARHGAP26, ARHGEF39, ARNT, ATN1, ATP1A2, BBS2, BCL2L1, BCL9, BLTP1, BNIP2, BRPF3, BTBD1, CALCOCO1, CAND1, CAP2,
CCDC50, CCDC88A, CELSR2, CHD9, CHST1, CLASP2, CNOT1, CNTNAP1, CRABP2, CSNK2A2, CTTN, DLG1, DSTN, DTL, DYNC2I2, EHD1, ELAC2, ELOVL5, ENPP2, ENSG00000241489, ENSG00000250349, EP300, EPG5, FAM222B, FZD3,
G2E3, GCC2, GLUD1, GOLGB1, GOLM1, GRIA1, GSPT1, GULP1, H4C4, HIF1AN, HIPK2, HMBOX1, HNRNPUL1, HSPB1, IDS, ILRUN, INPP5A, IRF2, ITM2C, JUP, KAT6B, KCNA4, KCTD12, KCTD16, KDM3B,
KDM5B, KGD4, KIF13A, KIF5A, KLHL11, KRT19, LHX6, LMBR1L, LRP12, LRRC7, MACF1, MAGED2, MAP2, MAP7D2, MATR3, MCM3, MEGF9, MET, METTL9, MIF, MMACHC, MMP24, MOB1A, MYO9A, NAPB,
NAV2, NLGN4X, NME1, NOTCH2, NOVA1, NSD1, NUDT5, NXPE3, OGFRL1, OSBPL1A, OSBPL9, PAN2, PARP14, PATZ1, PDZD2, PEDS1-UBE2V1, PELI2, PHF12, PHF6, PIK3CA, PIM3, PKP4, PLCD1, PLEKHA1, PLEKHA7,
PPM1E, PPP2R1A, PRP4K, PTEN, PTPN1, QSER1, RAB2B, RAD51D, RBM14-RBM4, RNF11, RNF123, RNF41, RPS6KC1, RRAS2, RSPRY1, SAFB, SEC23IP, SELENOP, SEMA4D, SERP1, SERPINE2, SETX, SEZ6L2, SGPL1, SHB,
SLC25A15, SLC38A2, SLC39A13, SLC6A13, SMAD2, SMARCC2, SMIM13, SMIM14, SNIP1, SNRPE, SNX10, SNX27, SPAG9, SRPK1, SSH2, SURF4, SYNE1, TAOK1, TBR1, TCF4, TDP2, TEAD2, TFE3, TMEM205, TOGARAM1,
TOM1L2, TPP1, TRIM2, TRIP12, TSC22D2, TSPAN7, UBR4, USP32, VPS13D, VPS35, VWA8, WDR11, WNT10B, XPO6, XPR1, YWHAG, ZDHHC18, ZMYM3, ZNF207

Targets supported by HITS-CLIP, PAR-CLIP (35):
ACTG1 BCL6 CCT6A CDCP1 CELF1 CNOT6 CREBBP CTSB CYRIB DAZAP1 DMXL2 DYNC1H1 ENSG00000251357 GANAB GNB1 GRAMD1B IER3IP1 KDM6B MAT2A NME1-NME2 NRXN3 PABPC3 PAFAH1B1 PHF3 PPP1CC
PPP3CA PRDX1 PSMD2 PSMD6 SLC16A7 SRRM2 UBE2I UBE2O WNK1 ZDHHC7

Targets supported by PAR-CLIP (435):
SDF4, CAMTA2, TACSTD2, XIAP, B4GALT1, LGALS3BP, MDM2, NOLC1, RAD23B, RC3H2, TK1, ZNF273, PYCR1, ILF3, HDAC3, SH3GLB1, IDH1, ANKLE2, ZDHHC24, HSPA5, SIK3, AZIN1, RGP1, GAPDH, PAPOLA,
PSMD11, NFKBIA, TBL1XR1, NUP37, COX6C, MIDN, CDC37, SHMT2, MYO1C, EIF3H, BAP1, INHBA, C1orf21, HNRNPF, KLHL9, DCAF15, SON, EEF1AKMT4, VKORC1L1, RBBP5, GGT7, RBM12, HEXIM2, E2F3, TRIM11,
EP400, RBCK1, PVR, SMAD3, ENAH, NUP205, GHITM, MAPKAP1, B4GALT3, TOR3A, GPI, ELK4, CDCA2, IQGAP3, CD44, ATP1A1, MGAT2, BRI3, TUT1, ZBTB37, RPS9, TAF5L, ZNFX1, GPATCH8, EIF4A2,
PTGES3, SNRNP70, ZBTB10, C1QBP, INO80, PLAGL2, SYNGAP1, JKAMP, PPP4R2, SDHC, CCNG1, NUP62, ERI2, ADAR, RASSF1, SERBP1, CLSTN1, TMPO, NELFCD, MTRNR2L1, GATA3, GTF3C2, ATP1B1, UBN1, RALGAPA1,
PHF13, NOP2, SEL1L, SLC25A4, UBE2R2, GAS2L1, LCLAT1, EIF2S1, PSMD12, CDK6, XPO7, SF1, PDE12, PRRC2A, HSPG2, PFKL, CALU, SRSF7, ISOC1, MYG1, MCM4, ANKRD11, IPO7, CDK13, SIAH2,
THBS1, EXT2, F2RL1, HYOU1, ASH1L, AP2A1, ARHGAP11A, RTN4, PRR15L, ELOVL1, FBXW11, TRIM39-RPP21, ADRM1, FBXW2, FXR2, BAZ1B, AIMP2, CSGALNACT2, ATP1A3, KYAT1, KARS1, NCOA2, SRSF6, GIGYF1, ATP6V1F,
TFRC, DEK, UBTF, RPL32, HERC2, HNRNPK, TRA2B, GOLPH3, IVNS1ABP, TCF19, SMARCD1, E2F1, MEF2D, ZFHX3, RIOK1, ICOSLG, UBN2, PPTC7, NACC1, MTRNR2L7, DOT1L, CEP350, RABL3, BCL7B, RPL35A,
CUTC, PNPLA8, APEX1, TNRC6B, ADNP, TRAP1, DNTTIP2, ATP5F1A, FAM53C, DDX24, PIAS4, ATP2B1, RAB35, CDK1, SCAF8, USP46, NEURL4, YBX1, KPNB1, TIMM50, BHLHE40, ACTR1A, OCRL, UBR5, PDCD7,
PRPF8, SPINT2, PARP1, UBP1, ARLN, FLII, ARID4B, BTBD7, KCNMA1, MAVS, RPLP2, EXTL3, CNOT7, CSTF1, RPN1, VCL, PHF21B, FBXO28, FOXRED2, RAB5IF, HMMR, SKI, RXRA, MALL, PYGO2,
PPP1R11, SZRD1, BCAP31, ACBD3, SNRPD1, SETD1A, UGT8, RDH10, SSR2, TXNDC5, SLC2A1, PRDX2, BRD2, PDZD8, ZNF281, ADIPOR2, RPRD2, MED13L, MPP2, INO80D, MBOAT7, BLTP2, ZNF689, OTUD4, HOXB3,
C6orf62, MTA2, POMP, PPP2R2A, ZFX, SRCAP, GNAI2, DDX6, OTUD7B, NUP58, SMIM7, ASXL1, EFNA4, YTHDF3, SHISA5, DNMT1, CTDSPL, COLEC12, NARS1, UBR7, ID4, SEPTIN2, PRKAB2, GABARAP, SCD,
YKT6, DHX15, SACM1L, RPL8, ZNF639, SH3BP4, RMND5B, ASXL2, HM13, GUCY1B1, KMT2E, FUS, KMT2D, TXNL4A, PABPC1, CD2BP2, RABGGTB, CELSR3, ATP13A3, PTPA, HNRNPU, ZNF385A, ST14, ZBTB40, PBX2,
PAIP2B, CXADR, COMT, RNF34, WAC, PELP1, ARHGAP35, BAG6, CNTROB, CHD3, ZBTB7B, MLLT3, ZHX1, TATDN2, DDB1, LMNB2, LRRC8A, SMG7, NUCLEOLIN, KBTBD7, TNFAIP3, ARIH2, RBM8A, USP34, EZR,
SP1, UHMK1, ZNF106, CCND2, APLP1, PAF1, TEX264, DDX41, CDC5L, CREBZF, ID2, SRPRA, G3BP1, CAPRIN1, LEMD3, TINAGL1, ST3GAL1, CAD, SDHB, RPL23, SLC44A2, UBXN2B, AGO2, PCNA, EWSR1,
ITGA2, AGTRAP, P4HB, AC022137.3, KLHL7, SREBF2, B4GALT2, SLC25A3, SERTAD1, HUWE1, PWWP2B, EEF1AKMT4-ECE2, SPNS1, MTMR12, ARHGAP1, SAYSD1, UBE2D2, LPL, CGN, PPP6C, SMC2, SPOCK1, ADGRL1, CCAR1, SETD5,
CIRBP, RAB13, MLEC, RPS12, SLC37A3, PRPF3, ELK1, SHCBP1, RCC1L, ENSA, ZNF692, EIF4G1, ZYX, DLG4, MTF2, EIF4G2, ANKRD10, IRGQ, TMEM123, PGAM5, TRIR, DSC2, ADNP2, SPRY4, FLNA,
CSRNP1, M6PR, MAZ, ANKRD40, SLC35E2B, ZNF740, NAP1L4, RNF44, FOXP1, CTNNA1, AKAP12, PPP5C, USP1, TEX19, CKB, CSTF2T, UBAP2L, PSME4, ABL2, RPL7L1, PCNX4, POP7, SUGP1, TUSC2, EMC9,
EIF4H, HSP90AA1, RACK1, PKN1, DLG3, CD63, PXN, RNF168, NECTIN1, ZNF512B

Targets supported by qPCR (1):
- FAS (Fas cell surface death receptor)

microRNA: hsa-miR-504-5p
